Structure: diencephalon dura mater
Species: Mus musculus
Database: Alliance of Genome Resources curated wild-type expression
Identifier: EMAPA:17766
Parent terms: is a forebrain dura mater; part of diencephalon meninges
Aspect: anatomical structure

Genes expressed here (1):
- Gpx7 (glutathione peroxidase 7): (TS23, RNA in situ) PMID:21267068
